Disease: Treacher Collins syndrome 2
Species: Xenopus tropicalis
Database: Alliance of Genome Resources disease annotations
Description: A Treacher Collins syndrome that has material basis in heterozygous mutation in the POLR1D gene on chromosome 13q12.
Identifier: DOID:0080790
Synonyms: POLR1D-RELATED CONDITION; TCS2
Parent terms: is a autosomal recessive disease; is a Treacher Collins syndrome
Evidence codes: IEA electronic annotation

Associated genes (2):
- polr1c (RNA polymerase I and III subunit C): implicated via orthology, IEA based on RPC40 (Sce)
- polr1d.2 (RNA polymerase I and III subunit D, gene 2): implicated via orthology, IEA based on POLR1D (Hsa), Polr1D (Dme), RPC19 (Sce)
